Gene set: habenula development (GO:0021986)
Species: Danio rerio
Database: FishEnrichr library GO Biological Process GeneRIF Predicted zscore
Set type: genes predicted for the term from their co-expression with genes already linked to it

Genes (84):
ascl1a, ascl1b, asic4b, bmp3, boc, cav3, ccndx, cdh2, cdkn1ca, cdon, chrna6, cldn5a, col18a1a, col2a1a, col2a1b, col4a6, col9a1b, crabp2a, cyp26b1, cyp26c1, dla, dld, egf, egfl6, en2a,
entpd5a, ewsr1a, fezf2, fgfr2, fgfr3, fzd8a, gbx2, gli2a, greb1, her12, her2, her8a, hmx1, hoxd4a, igfbp3, ihhb, isl2a, jam3b, lhx4, lmx1ba, mdka, meis3, meox1, nes, neurog1,
ngs, nkx6-1, nkx6-2, notch3, nr2f1a, nr2f2, ntn1b, olig4, otpa, otpb, otx2b, pax6b, pitx3, plod1a, ptf1a, ptmab, rasl11b, robo4, rpl36, s1pr1, serpinh1b, sfrp5, shhb, six3b, slit3,
smad1, sparc, tbx2a, tnnt2c, tnnt3a, unc119a1, vcp, vsx2, wnt16
